# combined immunodeficiency and megaloblastic anemia with or without hyperhomocysteinemia

Organism: Caenorhabditis elegans
Source: Alliance of Genome Resources disease annotations
Evidence codes: IEA electronic annotation

A vitamin metabolic disorder characterized by combined immunodeficiency, megaloblastic anemia, and variable additional phenotypes including hyperhomocysteinemia, hemolytic uremic syndrome, macrocytosis, epilepsy, hearing loss, retinopathy, mildly impaired intellectual development, lymphopenia involving all subsets, and low T-cell receptor excision circles that has material basis in compound heterozygous mutation in the MTHFD1 gene on chromosome 14q23.

Associated genes (1):
- K07E3.4 (formate--tetrahydrofolate ligase): implicated via orthology, IEA based on MTHFD1 (Hsa)

Identifier: DOID:0070742
Synonyms: CIMAH; methylenetetrahydrofolate dehydrogenase 1 deficiency; MTHFD1 deficiency
Parent terms: is a vitamin metabolic disorder; is a autosomal recessive disease; is a combined immunodeficiency; is a megaloblastic anemia
